# ellagic acid BOSS

Organism: Homo sapiens
Source: Enrichr library DSigDB
Set type: genes related to a drug: targets, kinase assay hits, perturbation signatures and literature links
Resource: http://tanlab.ucdenver.edu/DSigDB/DSigDBv1.0/

Genes (184):
DECR1 MAPK1 SLC26A1 CDT1 SUMO1 BCL2 IL1B ERBB2 GSTO1 PAFAH2 MPI POLD4 COX8C MAPT CYGB MAPK3 USP2 PRDX2 ALB XDH PI3 IL13 SLC7A1 TDP1 OPTN
CYP2C8 RIN1 AIFM1 ROS1 SMAD3 ABCA1 IRF6 VEGFA EHMT2 MAOB BBS9 RGS8 SIX1 IL6 PTK2B NFKB1 RNASEH2A FASN TLR2 ATP1B1 TYRP1 TYR AATF FEN1 LCN1
GNAI1 SIRT1 MYC GPX1 CBFB IDE POLB ABCG2 CALCR SERPINB2 NSG1 SLC25A20 HSD17B10 HSPA1A ATP8A2 RECQL ACE KDM4A CDK1 PHETA1 ISYNA1 PCNA BCL2L1 CSN2 PON2
DLD HPGD CYP2B6 PPP1CA HBB EDN1 BAZ2B CCL4L2 PTPN5 CSH1 MTOR F9 POLH CYP1A2 RHO ACHE CASP9 MCL1 LNPEP ICAM1 RGS12 DIANPH STAT3 PTGS1 GRK2
PPARG PREPL CASP3 ELF3 KDM4E EPHB2 HSPA8 ABCC10 POLK APP HSD11B1 CBL TP53 GLI2 NFKB2 CTDSP1 PRRT2 ESR1 GNAO1 POLI CPT1A RUNX1 MMP2 NR2E3 GLS
PAK3 TNNT2 APOBEC3G DHFR GINS1 EGFR PNPLA3 CASP8 CDK2 GAPDH BDNF-AS ESR2 HIF1A RUNX2 MMP1 TAOK1 TNF AURKB SCD TLR4 HEBP1 RGS7 EIF4G1 TNNC1 SOD1
PLK1 HMOX1 COMT MMP9 MPO PARP2 IL10 TRAPPC9 ACKR5 HKDC1 CBX8 REXO1L1P INS LDHA PLA2G7 VDR GSTK1 ABL1 IL4 AKR1B1 IL27 F3 PAFAH1B3 MINDY3 HSPA1B
DNMT1 APEX1 BLM WDTC1 DDR2 PAFAH1B2 CYCS TNNI3 CYP2C19
